Transcription factor: FBXL19 (F-box and leucine rich repeat protein 19)
Species: Homo sapiens
Database: ChEA3 tissue library, heart
Content: genes co-expressed with the factor in samples of this tissue

Co-expressed genes (300):
RECQL4, EHMT2, CPSF1, DLG4, MAZ, SMO, ATXN7L3, GRAMD1A, FSCN1, SH3BP1, LLGL1, SAPCD2, SSRP1, LMNB2, TRIM28, TCF3, SLC25A39, EIF6, RNF26, LZTS2, ZNF74, CNPY3, NME2, TEDC2, NACC1,
EFNA2, SLC9A3, MTA1, GTF3C2, CHTF18, MYCN, SEPTIN9, ZNF598, HDAC3, CARHSP1, HGS, BCR, RIMS4, MEX3D, NYAP1, RTKN, PRMT5, BAHCC1, LMNTD2, MOV10, KIFC1, ARHGAP39, SGSM2, LRRC61, LIG1,
ZBTB12, GPC2, RCOR2, CACFD1, EFS, SLC4A2, PAGR1, CCNF, UNC45A, FZD9, TRMT1, HAUS4, DBN1, PRR12, ZFTA, PCBP1, PTPN9, CACNA1H, TRAF7, SIX5, KIF2C, NOB1, SORD, ZNF48, CCDC86,
B4GALNT4, DPP3, TMEM132A, RUSC1, ESPN, E4F1, DIPK1B, CDC42BPG, NME1-NME2, RRP7A, RPS10, BRSK1, NELFA, PFAS, PYM1, RCC2, SMARCB1, CKS1B, GOLGA2P10, SOX12, MORC2, SLC25A29, PBX2, NPM3, CDK2,
DHX34, INCENP, SLC37A4, ERF, AGRN, LPAR2, RPS2, TOMM40, PES1, SSC4D, SF3A2, SACK1H, H1-10, RFX5, CCAR2, NLGN2, STRN4, MDFI, RPL29, NUP62, SCRIB, NUP210, GAL3ST1, SLC25A6, SNRPB,
COL18A1, MCM7, RPS15, GRTP1, ALYREF, MAGED4B, ITM2C, CYP11A1, SYNGAP1, ZNF581, PRPF19, RP11-423H2.1, MDC1, CROCC, CEP131, NUMA1, H2AX, MST1P2, BACC1, RPL18, CTXN1, CCDC33, MPDU1, INTS1, ZNF786,
CENPV, ZNF205, PRXL2B, SNRPA, CCDC183, CDC20, PAK4, PRRT3, PGAP6, VARS1, HSD11B2, DLG5, PHF13, WNT11, RNF126, NUBP2, CAPN5, CYSRT1, SSPOP, TUBBP5, TMEFF1, KCNG1, KCNQ2, STXBP2, NECTIN2,
AHCY, RNF44, SEMA4G, SLC25A22, CERS2, AMPD2, GFER, PATZ1, PFN1, ODF2, GTF2H4, AP1B1, FAM53C, OIP5, YAP1, MAPK8IP1, RPS6KA1, PSRC1, LRWD1, FBXW9, RPL13P12, XKR8, ACBD6, UNC119B, MTA2,
NME4, LYPLA2, ZNF496, DHRS13, KATNB1, KAZN, EIF2S3, ALDH16A1, GUSB, LLGL2, ARHGEF16, ZNF574, FNDC10, MYG1, FAM171A2, CRAMP1, SLC25A15, ST3GAL2, PIAS4, CCDC78, PAFAH1B3, KDM2B, TJP3, GALE, CAD,
DCAF15, FGFR3, RPSA2, RPL8, PRMT6, ERCC2, WDR5, RAVER1, DPF1, SLC5A6, APBA2, PRRC2A, TMEM141, BCRP3, PCSK4, ADAT3, FOXC1, MCM2, ZNF316, MRGBP, MGAT3, KIF21B, SELENON, NIPSNAP1, CLSTN3,
ZNF512B, CYP2D7, PPP1R35, C16orf96, RNASEH2A, EXOSC4, NLE1, MAPKBP1, HAPLN4, EMC9, SEMA4C, DTNB, CCDC85C, SLC26A6, TTLL12, TUBB, KIRREL2, IPO4, MARCKSL1, MAPK15, FAM86JP, IRF2BPL, PLPPR3, SLC25A1, PHRF1,
PTK7, FBN3, PODXL2, LRP8, BCL2L12, COL26A1, ZMYND19, CCNE1, SCAF1, RASSF7, ZNF444, POLDIP3, CLDN6, WDR18, DNM1, MAP1S, CCDC74B, MVB12A, HAUS5, NONO, MRPL9, PLCG1, CNIH2, PDE6G, RPUSD1
